abnormal endocrine pancreas morphology
Mus musculus, Mouse Genome Informatics, Mammalian Phenotype annotations of single-gene genotypes

any structural anomaly of the smaller portion of the pancreas that secretes a number of hormones into the blood stream that are produced by the cells in the islets of Langerhans

Identifier: MP:0009165
Parent terms: is a abnormal pancreas morphology; is a abnormal endocrine gland morphology
Child terms with annotated genes: abnormal pancreatic islet morphology (188)

Genes whose perturbation gives this phenotype (5):
- Prox1 (prospero homeobox 1): Prox1<tm1Gco>/Prox1<tm1Gco> PMID:16122728
- Insm1 (insulinoma-associated 1): Insm1<tm1.1(GFP/cre)Mgn>/Insm1<tm1.1(GFP/cre)Mgn> PMID:25053427
- Sec23b (SEC23 homolog B, COPII coat complex component): Sec23b<Gt(AD0407)Wtsi>/Sec23b<Gt(AD0407)Wtsi> PMID:22745161
- Neurog3 (neurogenin 3): Neurog3<tm1Heed>/Neurog3<tm1Heed> PMID:19223466
- Pparg (peroxisome proliferator activated receptor gamma): Pparg<tm1Mae>/Pparg<+> PMID:15254591

Further genes annotated to more specific terms (184):
a, Abcc8, Adipor2, Afmid, Agpat2, Akap5, Akt2, Aldh1b1, Alms1, Alx3, Anxa7, Aqp7, Arfgef3, Arx, Atf3, Atf4, Atxn2, B2m, Bad, Betalinc1, Bid, Bmal1, Brd2, Cacna1d, Cacna1e,
Cadm1, Ccdc80, Cckbr, Cd38, Cdk4, Ces1d, Clock, Col1a1, Col5a3, Cpe, Crebbp, Csf2, Ctf1, Cyb5r4, Cys1, Dach1, Dhtkd1, Dnajb9, Dnajc3, E2f1, Egfr, Ehd4, Eif2ak3, Elovl6, Ero1b,
Esr2, Fah, Ffar4, Fgf10, Fstl3, G6pc3, Gcg, Gcgr, Gck, Gdf11, Ghr, Glis3, Gls2, Gm26330, Gpr39, Gt(ROSA)26Sor, Hadh, Hhip, Hipk3, Hmga1, Hnf1a, Hnf1b, Hprt1, Icos, Il3,
Il6, Ildr2, Ins1, Ins2, Insl5, Insr, Invs, Irs1, Irs2, Isl1, Kcnh6, Kl, Kmt2b, Lep, Lepr, Lipe, Lztfl1, Mafa, Manf, Mbd2, Men1, Mgmt, Mir184, Mir375, Mmut,
Mnx1, Mpg, Mpv17l, Myd88, Myrip, Ncoa5, Neurod1, Nkx2-2, Nkx6-1, Nmf15, nmf356, Nnat, Onecut1, Oprm1, Osmr, Parg, Pax2, Pax4, Pax6, Pbx1, Pcsk1, Pcsk2, Pdpk1, Pdx1, Pgr,
Pik3ca, Pik3cb, Pik3r1, Pitpna, Pkd1, Ppp2r2a, Prf1, Prkcd, Prlr, Prss3b, Ptf1a, Ptpn1, Pttg1, Rapgef3, Rasgrf1, Rbm4, Rbm4b, Rims2, Ripply3, Rps6, Rps6kb1, Rpsa, Scg5, Sec61a1, Sel1l,
Sertad1, Sgms1, Sgpp2, Sh2b1, Sidt2, Slc2a2, Slc2a4, Slc38a5, Slc8a1, Socs7, Sox9, Spop, Sstr5, Stat4, Sytl4, Tgfbi, Thbs1, Thra, Tk1, Tle3, Tlr2, Tlr3, Tnk1, Top3b, Tsc22d3,
Tub, Unc13a, Uox, Upk1a, Vamp4, Vipr1, Wdr13, Wfs1, Zfp800
